Borjeson-Forssman-Lehmann syndrome
Mus musculus, Alliance of Genome Resources disease annotations

An X-linked disease that is characterized by intellectual disability, truncal obesity, seizures, hypogonadism, developmental delay, distinctive facial features, tapered fingers and short toes and has material basis in X-linked recessive inheritance of mutations in the PHF6 gene.

Identifier: DOID:0050681
Synonyms: BFLS; BORJ; Borjeson syndrome; intellectual deficiency-epilepsy-endocrine disorders syndrome; mental deficiency, epilepsy and endocrine disorders; mental retardation, epilepsy, and endocrine disorder
Parent terms: is a syndromic X-linked intellectual disability; is a X-linked recessive disease; is a epilepsy; is a hypogonadism; is a syndrome; is a Growth Disorders; is a obesity
Evidence codes: IEA electronic annotation; TAS traceable author statement

Associated genes (1):
- Phf6 (PHD finger protein 6): implicated, TAS (Phf6<em1Azbi>) PMID:30403997; TAS (Phf6<tm1.2Avo>) PMID:32994169 | implicated via orthology, IEA based on PHF6 (Hsa)
